# cellular response to glucose stimulus

Organism: Rattus norvegicus
Source: Gene Ontology annotations
Aspect: biological process
Evidence codes: IBA biological aspect of ancestor; IDA direct assay; IEA electronic annotation; IEP expression pattern; IMP mutant phenotype; ISO sequence orthology; ISS sequence or structural similarity

Any process that results in a change in state or activity of a cell (in terms of movement, secretion, enzyme production, gene expression, etc.) as a result of a glucose stimulus.

Genes annotated directly (109):
- Aacs (acetoacetyl-CoA synthetase): involved in, IMP PMID:17724028
- Ace (angiotensin I converting enzyme): involved in, IEP PMID:17626897
- Adcy8 (adenylate cyclase 8): involved in, IDA PMID:21046358
- Ager (advanced glycosylation end product-specific receptor): involved in, IEP PMID:20054520; IEA
- Apoc3 (apolipoprotein C3): involved in, IDA PMID:21183731
- Aqp4 (aquaporin 4): involved in, IMP PMID:22449442
- Bcl2 (BCL2, apoptosis regulator): involved in, IEP PMID:21474815
- Brd4 (bromodomain containing 4): involved in, IEP PMID:30483785
- Casr (calcium-sensing receptor): involved in, IEP PMID:21146545
- Ccl2 (C-C motif chemokine ligand 2): involved in, IEP PMID:26222724
- Ccn2 (cellular communication network factor 2): involved in, IEP PMID:19625611
- Cdkn2a (cyclin-dependent kinase inhibitor 2A): involved in, IEP PMID:20943765
- Cma1 (chymase 1): involved in, IEP PMID:17483239
- Col1a1 (collagen type I alpha 1 chain): involved in, IEP PMID:32065356
- Cpb2 (carboxypeptidase B2): involved in, IEP PMID:23369837
- Cyba (cytochrome b-245 alpha chain): involved in, IEP PMID:15479219; IEP PMID:19609456
- Cyp19a1 (cytochrome P450, family 19, subfamily a, polypeptide 1): involved in, IEP PMID:18353182
- Cyp7a1 (cytochrome P450 family 7 subfamily A member 1): involved in, IEA; ISS; ISO
- Dicer1 (dicer 1 ribonuclease III): involved in, IEP PMID:23239824
- Endog (endonuclease G): involved in, IEP PMID:23192364
- Ep300 (EP300 lysine acetyltransferase): involved in, IEP PMID:23211718
- Ern1 (endoplasmic reticulum to nucleus signaling 1): involved in, IEP PMID:18286202; IEA; ISO
- Fgf21 (fibroblast growth factor 21): involved in, IEP PMID:19660458
- Fis1 (fission, mitochondrial 1): involved in, IEP PMID:27684054
- Fn1 (fibronectin 1): involved in, IEP PMID:22732364
- Foxo3 (forkhead box O3): involved in, IEP PMID:24183892
- Gas6 (growth arrest specific 6): involved in, IDA (occurs in metanephric glomerulus) PMID:18374201
- Gata4 (GATA binding protein 4): involved in, IEP PMID:17525155
- Gclc (glutamate-cysteine ligase, catalytic subunit): involved in, IEP PMID:20466058
- Gclm (glutamate cysteine ligase, modifier subunit): involved in, IEP PMID:20466058
- Ghrhr (growth hormone releasing hormone receptor): involved in, IEP PMID:18285528
- Gjb6 (gap junction protein, beta 6): involved in, IEP PMID:21567444
- Glcci1 (glucocorticoid induced 1): involved in, IEP PMID:27174202
- Glrx (glutaredoxin): involved in, IEP PMID:17324929
- Gper1 (G protein-coupled estrogen receptor 1): involved in, ISS; ISO
- Gpx1 (glutathione peroxidase 1): involved in, IDA PMID:19944066
- Grik5 (glutamate ionotropic receptor kainate type subunit 5): involved in, IEP PMID:16936133
- Grk2 (G protein-coupled receptor kinase 2): involved in, IDA PMID:27865836
- Hif1a (hypoxia inducible factor 1 subunit alpha): involved in, IEP PMID:12234775
- Hnf1a (HNF1 homeobox A): involved in, IMP PMID:20841353
- Hnrnpk (heterogeneous nuclear ribonucleoprotein K): involved in, IEP PMID:16837467
- Hsd3b1 (hydroxy-delta-5-steroid dehydrogenase, 3 beta- and steroid delta-isomerase 1): involved in, IEP PMID:18353182
- Icam1 (intercellular adhesion molecule 1): acts upstream of or within, ISO | involved in, IEP PMID:20627932; IEA
- Igf1r (insulin-like growth factor 1 receptor): acts upstream of or within, ISO | involved in, IEP PMID:20633551; IBA; IEA
- Il1b (interleukin 1 beta): involved in, IEP PMID:23053967
- Il1r1 (interleukin 1 receptor type 1): involved in, IEP PMID:20034811
- Ins1 (insulin 1): involved in, IEP PMID:18562674
- Irs2 (insulin receptor substrate 2): involved in, IEP PMID:16574657
- Kcnb1 (potassium voltage-gated channel subfamily B member 1): involved in, ISS; IEA; ISO
- Kcnj11 (potassium inwardly-rectifying channel, subfamily J, member 11): involved in, IEP PMID:19720793
- Lgals1 (galectin 1): involved in, IEP PMID:19125585
- Mef2a (myocyte enhancer factor 2a): involved in, IEP PMID:18413674
- Mef2c (myocyte enhancer factor 2C): involved in, IEP PMID:18413674
- Men1 (menin 1): involved in, IEP PMID:22166975
- Met (MET proto-oncogene, receptor tyrosine kinase): involved in, IEP PMID:17124385
- Mfn1 (mitofusin 1): involved in, IEP PMID:28518143; IEA
- Mfn2 (mitofusin 2): involved in, IEP PMID:28518143; IEA
- Mir125a (microRNA 125a): involved in, IEP PMID:32319638
- Mir21 (microRNA 21): involved in, IEP PMID:30847937
- Mir221 (microRNA 221): involved in, IEP PMID:32194220
- Mir222 (microRNA 222): involved in, IEP PMID:32194220
- Mir320a (microRNA 320a): acts upstream of or within, ISO | involved in, IEA
- Mir337 (microRNA 337): acts upstream of or within, ISO | involved in, IEA
- Mlxipl (MLX interacting protein-like): involved in, IDA PMID:20025850
- Myc (MYC proto-oncogene, bHLH transcription factor): involved in, IEP PMID:30483785
- Ncf1 (neutrophil cytosolic factor 1): involved in, IEP PMID:25512346
- Neurod1 (neuronal differentiation 1): involved in, IDA PMID:12297313
- Nme1 (NME/NM23 nucleoside diphosphate kinase 1): involved in, IEP PMID:19367376
- Nme2 (NME/NM23 nucleoside diphosphate kinase 2): involved in, IEP PMID:19367376
- Nppa (natriuretic peptide A): involved in, IEP PMID:30483785
- Nptx1 (neuronal pentraxin 1): involved in, IEP PMID:22427704
- Ogt (O-linked N-acetylglucosamine (GlcNAc) transferase): involved in, IMP PMID:21712532; ISS; ISO
- Opa1 (OPA1, mitochondrial dynamin like GTPase): involved in, IEP PMID:27684054
- Oprk1 (opioid receptor, kappa 1): involved in, IDA PMID:27865836
- Pax6 (paired box 6): involved in, IEP PMID:21818840; IEP PMID:24953606
- Pck1 (phosphoenolpyruvate carboxykinase 1): involved in, IDA PMID:30193097; IBA; ISO
- Pck2 (phosphoenolpyruvate carboxykinase 2 (mitochondrial)): involved in, IEP PMID:19635791
- Plau (plasminogen activator, urokinase): involved in, IEP PMID:17953365
- Polg (DNA polymerase gamma, catalytic subunit): involved in, IEP PMID:22743328
- Ppargc1a (PPARG coactivator 1 alpha): involved in, IEP PMID:23692924
- Ppp2ca (protein phosphatase 2 catalytic subunit alpha): involved in, IEP PMID:22509362; IMP PMID:24265448
- Ppp3ca (protein phosphatase 3 catalytic subunit alpha): involved in, IMP PMID:19965390
- Prkaa1 (protein kinase AMP-activated catalytic subunit alpha 1): involved in, IMP (occurs in axon; occurs in hippocampal neuron; occurs in dendrite; occurs in hippocampal neuron; occurs in neuronal cell body) PMID:25788287; IEA; ISO
- Prkaa2 (protein kinase AMP-activated catalytic subunit alpha 2): involved in, IMP (occurs in axon; occurs in hippocampal neuron; occurs in dendrite; occurs in hippocampal neuron; occurs in neuronal cell body) PMID:25788287; IEA; ISO
- Ptger4 (prostaglandin E receptor 4): involved in, IEP PMID:12888618
- Rab34 (RAB34, member RAS oncogene family): involved in, IMP PMID:19641095
- Rnf146 (ring finger protein 146): involved in, IEP PMID:26218637
- Rptor (regulatory associated protein of MTOR, complex 1): involved in, IEA; ISO
- Serpine1 (serpin family E member 1): involved in, IEP PMID:15828931; IEP PMID:23008698
- Serpinf1 (serpin family F member 1): involved in, IEP PMID:19107574
- Slc29a1 (solute carrier family 29 member 1): involved in, IEP PMID:17941087
- Slc39a14 (solute carrier family 39 member 14): involved in, IEA; ISO
- Smad2 (SMAD family member 2): involved in, IEP PMID:32065356
- Smad3 (SMAD family member 3): involved in, IEP PMID:32065356
- Smad4 (SMAD family member 4): involved in, IDA PMID:24941801
- Smarca4 (SWI/SNF related BAF chromatin remodeling complex subunit ATPase 4): involved in, IEP PMID:31101335
- Srf (serum response factor): involved in, IEP PMID:20655308
- Star (steroidogenic acute regulatory protein): involved in, IEP PMID:18353182
- Tcam1 (testicular cell adhesion molecule 1): involved in, IEA
- Tgfb1 (transforming growth factor, beta 1): involved in, IEP PMID:32065356
- Tgs1 (trimethylguanosine synthase 1): involved in, IEP PMID:37175791
- Th (tyrosine hydroxylase): involved in, IEP PMID:21217063
- Tjp1 (tight junction protein 1): involved in, IEP PMID:16567508
- Trem2 (triggering receptor expressed on myeloid cells 2): involved in, IMP (occurs in mature microglial cell) PMID:31900229
- Twnk (twinkle mtDNA helicase): involved in, IEP PMID:22743328
- Txn1 (thioredoxin 1): involved in, IEP PMID:20453393
- Ucp2 (uncoupling protein 2): involved in, IEP PMID:18692019; ISS; IEA; ISO
- Unc13b (unc-13 homolog B): involved in, IMP PMID:19641095; ISO
- Wdr35 (WD repeat domain 35): involved in, IEP PMID:20224876

Genes annotated directly: involved in, ISO (16):
- Kat5 (lysine acetyltransferase 5)
- Lin28a (lin-28 RNA binding posttranscriptional regulator A)
- Mir146a (microRNA 146a)
- Mir16-2 (microRNA 16-2)
- Pax2 (paired box 2)
- Prkaca (protein kinase cAMP-activated catalytic subunit alpha)
- Rack1 (receptor for activated C kinase 1)
- Slc12a6 (solute carrier family 12, member 6)
- Slc12a7 (solute carrier family 12 member 7)
- Sox4 (SRY-box transcription factor 4)
- Tra2b (transformer 2 beta)
- Usf1 (upstream transcription factor 1)
- Usf2 (upstream transcription factor 2, c-fos interacting)
- Xbp1 (X-box binding protein 1)
- Zbtb20 (zinc finger and BTB domain containing 20)
- Zfp236 (zinc finger protein 236)

Genes annotated directly: acts upstream of or within, ISO (11):
Pik3ca, Igf1, Mir27a, Vcam1, Mir410, Mir200a, Mir532, Mir130a, Sin3a, Mir192, Ang2

Further genes annotated to more specific terms (18):
Ccdc186, Cga, Cltrn, Cpe, Foxa2, Fshb, Fshr, Pdx1, Ptprn, Ptprn2, Rab11b, Rab11fip2, Rab11fip5, Raf1, Rbm4, Selenot, Syt13, Syt4

Identifier: GO:0071333
Parent terms: is a intracellular glucose homeostasis; is a response to glucose; is a cellular response to hexose stimulus
Child terms with annotated genes: glucose mediated signaling pathway (7); insulin secretion involved in cellular response to glucose stimulus (17)
